# insulin; obesity

Organism: Homo sapiens
Source: Harmonizome dataset GAD Gene-Disease Associations
Set type: disease
Association: gene-disease associations curated from genetic association studies
Measurement: genetic association by data aggregation from genome-wide association and other genetic association studies

disease cluster belonging to disease group metabolic (Genetic Association Database)

Genes (9):
- UCP2 (uncoupling protein 2)
- TH (tyrosine hydroxylase)
- PPARG (peroxisome proliferator activated receptor gamma)
- INS (insulin)
- IGF2 (insulin like growth factor 2)
- FABP2 (fatty acid binding protein 2)
- IRS1 (insulin receptor substrate 1)
- IL6 (interleukin 6)
- GFPT1 (glutamine--fructose-6-phosphate transaminase 1)
